Organism: Canis lupus familiaris
Source: Gene Ontology annotations
Aspect: biological process
Evidence codes: IEA electronic annotation

Genes annotated directly: involved in, IEA (20):
- A0A8I3P3R2
- SLC32A1 (solute carrier family 32 member 1)
- LOC482987 (b(0,+)-type amino acid transporter 1-like)
- SLC36A1 (solute carrier family 36 member 1)
- SLC38A11 (solute carrier family 38 member 11)
- SLC25A26 (solute carrier family 25 member 26)
- SLC36A4 (solute carrier family 36 member 4)
- SLC47A1 (solute carrier family 47 member 1)
- SLC38A6 (solute carrier family 38 member 6)
- SLC7A10 (solute carrier family 7 member 10)
- SLC38A8 (solute carrier family 38 member 8)
- SLC38A10 (solute carrier family 38 member 10)
- SLC36A2 (solute carrier family 36 member 2)
- SLC38A7 (solute carrier family 38 member 7)
- SLC38A2 (solute carrier family 38 member 2)
- SLC7A9 (solute carrier family 7 member 9)
- SLC22A2 (solute carrier family 22 member 2)
- SLC43A2 (solute carrier family 43 member 2)
- SLC43A1 (solute carrier family 43 member 1)
- SLC7A7 (solute carrier family 7 member 7)

Further genes annotated to more specific terms (40):
- A0A8I3NC10
- CLN3 (CLN3 lysosomal/endosomal transmembrane protein, battenin)
- LOC100683471 (cationic amino acid transporter 3-like)
- MFSD12 (major facilitator superfamily domain containing 12)
- SLC15A4 (solute carrier family 15 member 4)
- SLC17A6 (solute carrier family 17 member 6)
- SLC17A7 (solute carrier family 17 member 7)
- SLC17A8 (solute carrier family 17 member 8)
- SLC1A1 (solute carrier family 1 member 1)
- SLC1A2 (solute carrier family 1 member 2)
- SLC1A3 (solute carrier family 1 member 3)
- SLC1A4 (solute carrier family 1 member 4)
- SLC1A5 (solute carrier family 1 member 5)
- SLC1A6 (solute carrier family 1 member 6)
- SLC1A7 (solute carrier family 1 member 7)
- SLC25A12 (solute carrier family 25 member 12)
- SLC25A13 (solute carrier family 25 member 13)
- SLC25A15 (solute carrier family 25 member 15)
- SLC25A18 (solute carrier family 25 member 18)
- SLC25A2 (solute carrier family 25 member 2)
- SLC25A22 (solute carrier family 25 member 22)
- SLC25A29 (solute carrier family 25 member 29)
- SLC38A1 (solute carrier family 38 member 1)
- SLC38A3 (solute carrier family 38 member 3)
- SLC38A4 (solute carrier family 38 member 4)
- SLC38A5 (solute carrier family 38 member 5)
- SLC38A9 (solute carrier family 38 member 9)
- SLC3A1 (solute carrier family 3 member 1)
- SLC3A2 (solute carrier family 3 member 2)
- SLC66A1 (solute carrier family 66 member 1)
- SLC6A20 (solute carrier family 6 member 20)
- SLC7A1 (solute carrier family 7 member 1)
- SLC7A11 (solute carrier family 7 member 11)
- SLC7A2 (solute carrier family 7 member 2)
- SLC7A5 (solute carrier family 7 member 5)
- SLC7A6 (solute carrier family 7 member 6)
- SLC7A8 (solute carrier family 7 member 8)
- TTYH2 (tweety family member 2)
- TTYH3 (tweety family member 3)
- UCP2 (uncoupling protein 2)

GO term: L-alpha-amino acid transmembrane transport
The directed movement of L-alpha-amino acid across a membrane by means of some agent such as a transporter or a pore.
Identifier: GO:1902475
Parent terms: is a amino acid transmembrane transport; is a L-amino acid transport; is a carboxylic acid transmembrane transport
Child terms with annotated genes: L-glutamate transmembrane transport (20); L-aspartate transmembrane transport (13); L-histidine transmembrane transport (5); L-ornithine transmembrane transport (5); L-lysine transmembrane transport (6); L-cysteine transmembrane transport (2); L-leucine import across plasma membrane (3); L-glutamine import across plasma membrane (2); L-serine import across plasma membrane (1); L-arginine transmembrane transport (12); L-proline transmembrane transport (1); L-tryptophan transmembrane transport (1); L-alanine transmembrane transport (4)
